Organism: Homo sapiens
Source: Alliance of Genome Resources disease annotations
Evidence codes: IAGP association of genotype and phenotype

Associated genes (5):
- GATA6 (GATA binding protein 6): implicated, IAGP PMID:33387086
- PREX2 (phosphatidylinositol-3,4,5-trisphosphate dependent Rac exchange factor 2): implicated, IAGP PMID:33387086
- ARID1A (AT-rich interaction domain 1A): implicated, IAGP PMID:33387086
- KMT2C (lysine methyltransferase 2C): implicated, IAGP PMID:33387086
- KRAS (KRas proto-oncogene, GTPase): implicated, IAGP PMID:33387086

Disease: Klatskin's tumor
An intrahepatic cholangiocarcinoma arising near or at the confluence of the right and left hepatic ducts.
Identifier: DOID:4927
Synonyms: hilar cholangiocarcinoma; hilar cholangiocarcinomas; hilar cholangiocellular carcinoma; Klatskin's tumour; Klatskins tumor; Klatskin tumor
Parent terms: is a intrahepatic cholangiocarcinoma
